Organism: Macaca mulatta
Source: Gene Ontology annotations
Aspect: biological process
Evidence codes: IEA electronic annotation

Genes annotated directly (1):
- IDUA (alpha-L-iduronidase): involved in, IEA

GO term: heparin proteoglycan catabolic process
The chemical reactions and pathways resulting in the breakdown of heparin proteoglycans, which consist of a core protein linked to a heparin glycosaminoglycan. The heparin chain is composed of the repeating disaccharide unit beta-(1,4)-N-acetyl-D-glucosamine-alpha-(1,4)-hexuronic acid, the former being either sulfated or deacetylated on its amino group as well as sulfated on one of its hydroxyl groups and the latter being a mixture of sulfated and nonsulfated D-glucuronic and L-iduronic acids. Heparin is similar to heparan sulfate but it contains more N-sulfate and O-sulfate groups.
Identifier: GO:0030211
Synonyms: heparin breakdown; heparin catabolism; heparin degradation
Parent terms: is a proteoglycan catabolic process; is a heparin proteoglycan metabolic process
